GO term: proline-tRNA ligase activity
Species: Escherichia coli K-12
Database: Gene Ontology annotations
Description: Catalysis of the reaction: ATP + L-proline + tRNA(Pro) = AMP + diphosphate + L-prolyl-tRNA(Pro).
Identifier: GO:0004827
Synonyms: prolyl-tRNA synthetase activity
Parent terms: is a aminoacyl-tRNA ligase activity
Aspect: molecular function
Evidence codes: IBA biological aspect of ancestor; IDA direct assay; IEA electronic annotation

Genes annotated directly (1):
- proS (proline--tRNA ligase): enables, IDA PMID:9062123; IEA; IBA
